Gene set: DEK
Species: Homo sapiens
Database: Enrichr library Enrichr Submissions TF-Gene Coocurrence
Set type: genes that most often occur with a transcription factor in gene lists submitted by users
Resource: http://amp.pharm.mssm.edu/Enrichr

Genes (299):
MCM3, MATR3, TUBB, HNRNPD, CCT5, FBXO5, HNRNPR, HNRNPDL, PRDX1, RPL35, SSB, MCM4, RPL27, CNBP, SUB1, PRIM1, HNRNPH1, ALDOA, HNRNPF, CCNA2, RAD21, UBE2C, UHRF1, TUBB4B, SLC38A2,
GDI2, DKC1, MKI67, RRM2, RRM1, SF3B1, CENPF, LGALS1, SERBP1, RPL12, KTN1, PHGDH, SYNCRIP, TCP1, MRPS12, RPS15A, SRSF7, PABPC1, ECT2, ODC1, BCLAF1, CYCS, LBR, PPA1, KIF23,
PA2G4, RPS25, RBMX, HNRNPM, EIF2S2, CENPE, TPT1, KIF11, HNRNPU, EIF5, RAD51AP1, RPL7, TOP2A, HNRNPA2B1, GPI, GAPDH, PTGES3, PPIA, PTTG1, HNRNPA1, PPP1CB, HNRNPC, RAN, MAD2L1, ILF2,
CDC20, YWHAB, FBL, CDK1, ANXA1, YWHAZ, CBX3, MRPS7, SFPQ, RPS5, NUSAP1, TMPO, HSPA8, RTN4, HMGA1, ATAD2, HSPD1, PAICS, MYH9, SRSF1, HMGB2, EIF4A1, TAGLN2, NUCLEOLIN, RPSA,
HMMR, RPL6, SNRPD1, SRP9, RPS19, TUBA1C, RPS24, HSPE1, HSPH1, SMC3, RPS10, RPS20, HSP90B1, HMGN2, DLGAP5, RPL8, EEF1A1, CACYBP, TYMS, EIF4G2, H2AZ1, BIRC5, RPS3, RFC4, RBBP7,
AURKB, HDGF, ACTR3, RPL10A, HSP90AA1, ANP32E, PSIP1, EIF4A2, RPS9, POLR1B, DNMT1, CFL1, PGK1, LDHB, EIF3E, MELK, HNRNPA3, EIF5A, TRIP13, MCM6, PRC1, RPS13, NACA, DDX39A, NOP56,
NCAPG, CCNB1, TPI1, DYNLL1, EEF1B2, CCT3, RPL19, MCM5, TRAF3, SNRPB, STMN1, ZWINT, SRSF2, TUBA1B, HMGB1, CDCA8, TUBA1A, DBI, BHLHE40, SET, B2M, S100A10, RPL11, PKM, CEP55,
TPX2, CDK4, HAT1, ITM2C, RPL13A, MCM2, SMC2, ARL6IP1, H2AX, AURKA, RPL5, ATP5F1B, CCT6A, HNRNPAB, CBX5, DNAJA1, DDX5, SRSF3, CCNB2, CCND1, YWHAQ, NASP, EZH2, RANBP1, PARP1,
FEN1, TRA2B, PTMA, XPO1, PFN1, CSE1L, EEF2, TK1, RPS8, RPS18, ANLN, RPS6, HNRNPK, FTH1, NAP1L1, SLC25A5, TTK, RPS21, RPS11, NCOA3, SMC4, HINT1, ANXA2, RPL23, TFRC,
DUT, ACTB, LMNB1, GMNN, HELLS, RPS14, ENO1, HSPA9, BUB1B, NCAPD2, ANP32B, BUB3, VIM, EIF3A, PARK7, ASPM, MTHFD2, CKS2, POLR1G, ATP5F1A, RPLP0, KPNA2, DDX3X, RPS23, TOP2B,
LDHA, ACTG1, DDR2, NME1, NDC80, RPL4, PSMA4, EPRS1, PRNP, HMGN1, H2AZ2, PSAT1, CTDSP2, NOP58, PBK, SSRP1, TOP1, HSP90AB1, NPM1, RACK1, CCT2, USP1, RPS2, NONO, LRIG1,
DDX21, KIF20B, HSPA5, YBX1, C1QBP, ERH, DPYSL2, RPL14, NUCKS1, DHX15, MSH6, HSPB1, RACGAP1, DNAJC9, YWHAE, RPL24, RPL22, EGR1, PCNA, CKS1B, MCM7, RPL3, KPNB1, HIF1A
